# retinitis pigmentosa 55

Organism: Drosophila melanogaster
Source: Alliance of Genome Resources disease annotations
Evidence codes: IEA electronic annotation

A retinitis pigmentosa that has material basis in mutation in the ARL6 gene on chromosome 3q11.2.

Associated genes (1):
- Arl6 (ADP ribosylation factor-like 6): implicated via orthology, IEA based on ARL6 (Hsa)

Identifier: DOID:0110370
Synonyms: RP55
Parent terms: is a retinitis pigmentosa
